Organism: Mus musculus
Source: miEAA, NPInter mature

microRNAs (11):
- mmu-miR-9-3p
- mmu-miR-361-5p
- mmu-miR-703
- mmu-miR-101a-3p
- mmu-miR-376b-3p
- mmu-miR-1b-5p
- mmu-miR-1929-5p
- mmu-miR-376c-3p
- mmu-miR-539-3p
- mmu-miR-383-5p
- mmu-miR-686

microRNA set: Ccni
